# DG(14:1n5/0:0/20:5n3)

Organism: Homo sapiens
Source: Harmonizome dataset HMDB Metabolites of Enzymes
Set type: metabolite
Association: protein-metabolite associations by manual literature curation
Measurement: association by literature curation

Genes (108):
AGK AKAP13 ARAF ARHGAP29 ARHGAP45 ARHGEF2 ARHGEF28 AWAT1 AWAT2 BRAF CDC42BPA CDC42BPB CDC42BPG CDIPT CDS1 CDS2 CEL CHPT1 CIT DAGLA DAGLB DEF8 DGAT1 DGAT2 DGAT2L6
DGKA DGKB DGKD DGKE DGKG DGKH DGKI DGKK DGKQ GAL3ST1 GMIP KSR1 KSR2 LIPC LIPE LIPF LIPG LPL MOGAT1 MOGAT2 MOGAT3 MYO9B PCYT1A PGS1 PITPNM1
PLCB1 PLCB2 PLCB3 PLCB4 PLCD1 PLCD3 PLCD4 PLCE1 PLCG1 PLCG2 PLCH1 PLCH2 PLCZ1 PLEKHM1 PLEKHM3 PLPP1 PLPP2 PLPP3 PNLIP PNLIPRP1 PNLIPRP2 PNLIPRP3 PNPLA2 PNPLA3 PNPLA4
PRKCA PRKCB PRKCD PRKCE PRKCG PRKCH PRKCI PRKCQ PRKCZ PRKD1 PRKD2 PRKD3 RAF1 RAPGEF2 RASGRP1 RASGRP2 RASGRP4 RASSF1 ROCK1 ROCK2 SGMS1 SGMS2 SLC27A1 STAC3 TNS2
TRPC3 TRPC6 TRPC7 UNC13A UNC13B UNC13C VAV2 VAV3

Link: http://www.hmdb.ca/metabolites/HMDB56153
